# response to ammonium ion

Organism: Arabidopsis thaliana
Source: Gene Ontology annotations
Aspect: biological process
Evidence codes: IEP expression pattern; IMP mutant phenotype

Any process that results in a change in state or activity of a cell or an organism (in terms of movement, secretion, enzyme production, gene expression, etc.) as a result of an ammonium stimulus.

Genes annotated directly (8):
- AT1G16950 (uncharacterized protein): involved in, IEP PMID:24179096
- AT5G66815 (uncharacterized protein): involved in, IEP PMID:24179096
- EGY1 (Peptidase M50 family protein): acts upstream of or within, IMP PMID:23064408
- AT1G59835 (DNA-directed RNA polymerase II subunit RPB1-like protein): involved in, IEP PMID:24179096
- AT2G35612 (copper amine oxidase family protein): involved in, IEP PMID:24179096
- AT3G50610 (DNA-directed RNA polymerase II subunit RPB1-like protein): involved in, IEP PMID:24179096
- CYT1 (Glucose-1-phosphate adenylyltransferase family protein): acts upstream of or within, IMP PMID:19011088
- DPMS1 (Nucleotide-diphospho-sugar transferases superfamily protein): acts upstream of or within, IMP PMID:21558543

Further genes annotated to more specific terms (2):
- AT1G47485 (carboxy-terminally encoded peptide protein)
- NUDT9 (nudix hydrolase homolog 9)

Identifier: GO:0060359
Synonyms: response to ammonia
Parent terms: is a response to nitrogen compound
Child terms with annotated genes: cellular response to ammonium ion (2)
